# monosaccharide transmembrane transport

Organism: Mus musculus
Source: Gene Ontology annotations
Aspect: biological process
Evidence codes: ISO sequence orthology

The process in which a monosaccharide is transported across a lipid bilayer, from one side of a membrane to the other. Monosaccharides are the simplest carbohydrates; they are polyhydric alcohols containing either an aldehyde or a keto group and between three to ten or more carbon atoms. They form the constitutional repeating units of oligo- and polysaccharides.

Genes annotated directly (1):
- Slc2a3 (solute carrier family 2 (facilitated glucose transporter), member 3): involved in, ISO

Further genes annotated to more specific terms (46):
- Acacb (acetyl-Coenzyme A carboxylase beta)
- Cd2ap (CD2-associated protein)
- Ctns (cystinosis, nephropathic)
- Dhrs7c (dehydrogenase/reductase 7C)
- Drd1 (dopamine receptor D1)
- Enpp1 (ectonucleotide pyrophosphatase/phosphodiesterase 1)
- Fabp1 (fatty acid binding protein 1, liver)
- Hnf1a (HNF1 homeobox A)
- Ins1 (insulin I)
- Ins2 (insulin II)
- Pdzk1ip1 (PDZK1 interacting protein 1)
- Rab4b (RAB4B, member RAS oncogene family)
- Selenon (selenoprotein N)
- Septin7 (septin 7)
- Sesn2 (sestrin 2)
- Sgcb (sarcoglycan, beta (dystrophin-associated glycoprotein))
- Slc23a1 (solute carrier family 23 (nucleobase transporters), member 1)
- Slc23a2 (solute carrier family 23 (nucleobase transporters), member 2)
- Slc26a5 (solute carrier family 26, member 5)
- Slc27a1 (solute carrier family 27 (fatty acid transporter), member 1)
- Slc27a4 (solute carrier family 27 (fatty acid transporter), member 4)
- Slc2a1 (solute carrier family 2 (facilitated glucose transporter), member 1)
- Slc2a10 (solute carrier family 2 (facilitated glucose transporter), member 10)
- Slc2a12 (solute carrier family 2 (facilitated glucose transporter), member 12)
- Slc2a2 (solute carrier family 2 (facilitated glucose transporter), member 2)
- Slc2a4 (solute carrier family 2 (facilitated glucose transporter), member 4)
- Slc2a5 (solute carrier family 2 (facilitated glucose transporter), member 5)
- Slc2a7 (solute carrier family 2 (facilitated glucose transporter), member 7)
- Slc2a8 (solute carrier family 2, (facilitated glucose transporter), member 8)
- Slc2a9 (solute carrier family 2 (facilitated glucose transporter), member 9)
- Slc45a1 (solute carrier family 45, member 1)
- Slc45a2 (solute carrier family 45, member 2)
- Slc5a1 (solute carrier family 5 (sodium/glucose cotransporter), member 1)
- Slc5a10 (solute carrier family 5 (sodium/glucose cotransporter), member 10)
- Slc5a11 (solute carrier family 5 (sodium/glucose cotransporter), member 11)
- Slc5a2 (solute carrier family 5 (sodium/glucose cotransporter), member 2)
- Slc5a3 (solute carrier family 5 (inositol transporters), member 3)
- Slc5a4a (solute carrier family 5, member 4a)
- Slc5a4b (solute carrier family 5 (neutral amino acid transporters, system A), member 4b)
- Slc5a9 (solute carrier family 5 (sodium/glucose cotransporter), member 9)
- Slc60a2c (solute carrier family 60 member 2C)
- Sort1 (sortilin 1)
- Trarg1 (trafficking regulator of GLUT4 (SLC2A4) 1)
- Tsc1 (TSC complex subunit 1)
- Tsc2 (TSC complex subunit 2)
- Zdhhc7 (zinc finger, DHHC domain containing 7)

Identifier: GO:0015749
Parent terms: is a carbohydrate transmembrane transport
Child terms with annotated genes: hexose transmembrane transport (44); L-ascorbic acid transmembrane transport (3)
